Organism: Danio rerio
Source: FishEnrichr library GO Biological Process GeneRIF Predicted zscore
Set type: genes predicted for the term from their co-expression with genes already linked to it

Genes (77):
- yap1 (Yes1 associated transcriptional regulator)
- sfrp1a (secreted frizzled-related protein 1a)
- mmp2 (matrix metallopeptidase 2)
- col1a1b (collagen, type I, alpha 1b)
- boc (BOC cell adhesion associated, oncogene regulated)
- pax9 (paired box 9)
- tgfb3 (transforming growth factor, beta 3)
- fgfr1a (fibroblast growth factor receptor 1a)
- igf2bp1 (insulin like growth factor 2 mRNA binding protein 1)
- rab11a (RAB11a, member RAS oncogene family)
- net1 (neuroepithelial cell transforming 1)
- plod1a (procollagen-lysine, 2-oxoglutarate 5-dioxygenase 1a)
- inppl1a (inositol polyphosphate phosphatase like 1a)
- cyp26b1 (cytochrome P450 family 26 subfamily B member 1)
- dlc (deltaC)
- gli2b (GLI family zinc finger 2b)
- tp53bp2a (tumor protein p53 binding protein, 2a)
- fzd7a (frizzled class receptor 7a)
- grhl1 (grainyhead like transcription factor 1)
- krt8 (keratin 8)
- hoxc9a (homeobox C9a)
- klf6a (KLF transcription factor 6a)
- mmp14a (matrix metallopeptidase 14a (membrane-inserted))
- cfl1l (cofilin 1 (non-muscle), like)
- cdon (cell adhesion associated, oncogene regulated)
- dusp6 (dual specificity phosphatase 6)
- met (MET proto-oncogene, receptor tyrosine kinase)
- fzd2 (frizzled class receptor 2)
- creb3l2 (cAMP responsive element binding protein 3 like 2)
- foxc1b (forkhead box C1b)
- col4a5 (collagen type IV alpha 5 chain)
- amotl2a (angiomotin like 2a)
- cd2ap (CD2 associated protein)
- cav1 (caveolin 1)
- pard6gb (par-6 family cell polarity regulator gamma b)
- cemip2 (cell migration inducing hyaluronidase 2)
- serpinh1b (serpin peptidase inhibitor, clade H (heat shock protein 47), member 1b)
- ackr3b (atypical chemokine receptor 3b)
- ybx1 (Y box binding protein 1)
- ephb4b (eph receptor B4b)
- gpc4 (glypican 4)
- vclb (vinculin b)
- myh9a (myosin, heavy chain 9a, non-muscle)
- aqp3a (aquaporin 3a)
- erbb2 (erb-b2 receptor tyrosine kinase 2)
- gli2a (GLI family zinc finger 2a)
- ajuba (ajuba LIM protein)
- fgfr2 (fibroblast growth factor receptor 2)
- rpl5a (ribosomal protein L5a)
- slit3 (slit homolog 3 (Drosophila))
- smo (smoothened, frizzled class receptor)
- ism1 (isthmin 1)
- crabp2a (cellular retinoic acid binding protein 2, a)
- id1 (inhibitor of DNA binding 1, HLH protein)
- ehd1b (EH domain containing 1b)
- dlx3b (distal-less homeobox 3b)
- sdc2 (syndecan 2)
- lamb1a (laminin subunit beta 1a)
- col18a1a (collagen type XVIII alpha 1 chain a)
- sparc (secreted protein, acidic, cysteine-rich (osteonectin))
- smad1 (SMAD family member 1)
- acvrl1 (activin A receptor like type 1)
- shhb (sonic hedgehog signaling molecule b)
- wnt5b (wingless-type MMTV integration site family, member 5b)
- arf1 (ARF GTPase 1)
- frem1b (Fras1 related extracellular matrix 1b)
- tp63 (tumor protein p63)
- rasl11b (RAS-like, family 11, member B)
- lum (lumican)
- notch3 (notch receptor 3)
- sulf1 (sulfatase 1)
- bmp2a (bone morphogenetic protein 2a)
- wls (Wnt ligand secretion mediator)
- jupa (junction plakoglobin a)
- plxnb2a.1 (plexin b2a, tandem duplicate 1)
- fbn3 (fibrillin 3)
- akt2 (AKT serine/threonine kinase 2)

Gene list: chondrocyte morphogenesis (GO:0090171)
